Organism: Homo sapiens
Source: Harmonizome dataset GeneRIF Biological Term Annotations
Set type: biological term
Association: gene-biological term associations from literature-supported statements describing functions of genes
Measurement: association by literature curation

Genes (16):
BIRC5, CASP3, CRYAA, DFFA, DNASE1, FAS, L1CAM, NFKB1, NUAK2, ORAI1, SOX2, SQSTM1, STAT6, TGFB1, TNFSF10, TRIP6

Set: apoptosisresistant
